CHEMBL574589
Homo sapiens, DSigDB

Evidence: Therapeutic Target Database

Inhibitor (7):
MMP2, MMP9, MMP21, MMP8, MMP12, MMP13, MMP14
